Organism: Homo sapiens
Source: Gene Ontology annotations
Aspect: biological process
Evidence codes: IEA electronic annotation

Genes annotated directly: involved in, IEA (6):
HKDC1, GALM, GCK, HK2, HK3, HK1

Further genes annotated to more specific terms (117):
- CRTC2 (CREB regulated transcription coactivator 2)
- FUT7 (fucosyltransferase 7)
- ENO2 (enolase 2)
- GAPDH (glyceraldehyde-3-phosphate dehydrogenase)
- OMA1 (OMA1 zinc metallopeptidase)
- GDPGP1 (GDP-D-glucose phosphorylase 1)
- PDK1 (pyruvate dehydrogenase kinase 1)
- ENO1 (enolase 1)
- USF1 (upstream transcription factor 1)
- FUT2 (fucosyltransferase 2 (H blood group))
- PFKM (phosphofructokinase, muscle)
- KHK (ketohexokinase)
- ALDOB (aldolase, fructose-bisphosphate B)
- OAS1 (2'-5'-oligoadenylate synthetase 1)
- PPARGC1A (PPARG coactivator 1 alpha)
- MAN2A2 (mannosidase alpha class 2A member 2)
- GOT1 (glutamic-oxaloacetic transaminase 1)
- PFKFB4 (6-phosphofructo-2-kinase/fructose-2,6-biphosphatase 4)
- H6PD (hexose-6-phosphate dehydrogenase/glucose 1-dehydrogenase)
- FBP2 (fructose-bisphosphatase 2)
- SLC37A4 (solute carrier family 37 member 4)
- FUT6 (fucosyltransferase 6)
- PKM (pyruvate kinase M1/2)
- GALK2 (galactokinase 2)
- MDH2 (malate dehydrogenase 2)
- PGM1 (phosphoglucomutase 1)
- FBN1 (fibrillin 1)
- SLC25A10 (solute carrier family 25 member 10)
- ADCY10 (adenylate cyclase 10)
- PFKP (phosphofructokinase, platelet)
- SORD (sorbitol dehydrogenase)
- GLB1L (galactosidase beta 1 like)
- POFUT3 (protein O-fucosyltransferase 3)
- PPARD (peroxisome proliferator activated receptor delta)
- TFAP2B (transcription factor AP-2 beta)
- G6PD (glucose-6-phosphate dehydrogenase)
- SLC25A13 (solute carrier family 25 member 13)
- CPT1A (carnitine palmitoyltransferase 1A)
- KCNJ11 (potassium inwardly rectifying channel subfamily J member 11)
- HECTD4 (HECT domain E3 ubiquitin protein ligase 4)
- TKFC (triokinase and FMN cyclase)
- RBP4 (retinol binding protein 4)
- FUOM (fucose mutarotase)
- LRP5 (LDL receptor related protein 5)
- FUT5 (fucosyltransferase 5)
- CRY1 (cryptochrome circadian regulator 1)
- PDK2 (pyruvate dehydrogenase kinase 2)
- DCXR (dicarbonyl and L-xylulose reductase)
- G6PC2 (glucose-6-phosphatase catalytic subunit 2)
- GALE (UDP-galactose-4-epimerase)
- CARTPT (CART prepropeptide)
- CHST1 (carbohydrate sulfotransferase 1)
- FOXK2 (forkhead box K2)
- PGK2 (phosphoglycerate kinase 2)
- PMM1 (phosphomannomutase 1)
- FUT8 (fucosyltransferase 8)
- HSD17B14 (hydroxysteroid 17-beta dehydrogenase 14)
- IRS2 (insulin receptor substrate 2)
- GALT (galactose-1-phosphate uridylyltransferase)
- TKTL1 (transketolase like 1)
- PFKFB2 (6-phosphofructo-2-kinase/fructose-2,6-biphosphatase 2)
- PGAM1 (phosphoglycerate mutase 1)
- ENO3 (enolase 3)
- PCK2 (phosphoenolpyruvate carboxykinase 2, mitochondrial)
- FBP1 (fructose-bisphosphatase 1)
- CHST15 (carbohydrate sulfotransferase 15)
- TPI1 (triosephosphate isomerase 1)
- FUT4 (fucosyltransferase 4)
- FUT9 (fucosyltransferase 9)
- GLB1L3 (galactosidase beta 1 like 3)
- GLYCTK (glycerate kinase)
- PFKFB1 (6-phosphofructo-2-kinase/fructose-2,6-biphosphatase 1)
- FBN2 (fibrillin 2)
- PCK1 (phosphoenolpyruvate carboxykinase 1)
- ADIPOQ (adiponectin, C1Q and collagen domain containing)
- PER2 (period circadian regulator 2)
- FPGT (fucose-1-phosphate guanylyltransferase)
- ALDOA (aldolase, fructose-bisphosphate A)
- FOXK1 (forkhead box K1)
- PFKL (phosphofructokinase, liver type)
- SLC25A11 (solute carrier family 25 member 11)
- MAN2B2 (mannosidase alpha class 2B member 2)
- GLB1L2 (galactosidase beta 1 like 2)
- GPI (glucose-6-phosphate isomerase)
- GAPDHS (glyceraldehyde-3-phosphate dehydrogenase, spermatogenic)
- PC (pyruvate carboxylase)
- FBN3 (fibrillin 3)
- SLC35A2 (solute carrier family 35 member A2)
- KCNQ1 (potassium voltage-gated channel subfamily Q member 1)
- FUCA2 (alpha-L-fucosidase 2)
- MAN2A1 (mannosidase alpha class 2A member 1)
- GAA (alpha glucosidase)
- FUCA1 (alpha-L-fucosidase 1)
- SDS (serine dehydratase)
- BRAT1 (BRCA1 associated ATM activator 1)
- GHRL (ghrelin and obestatin prepropeptide)
- PGAM2 (phosphoglycerate mutase 2)
- G6PC3 (glucose-6-phosphatase catalytic subunit 3)
- MAN2C1 (mannosidase alpha class 2C member 1)
- ALDOC (aldolase, fructose-bisphosphate C)
- ATF4 (activating transcription factor 4)
- AKR1B1 (aldo-keto reductase family 1 member B)
- SLC39A14 (solute carrier family 39 member 14)
- FUT1 (fucosyltransferase 1 (H blood group))
- ADPGK (ADP dependent glucokinase)
- GALK1 (galactokinase 1)
- MPI (mannose phosphate isomerase)
- APOD (apolipoprotein D)
- BRS3 (bombesin receptor subtype 3)
- GLB1 (galactosidase beta 1)
- MAN2B1 (mannosidase alpha class 2B member 1)
- PFKFB3 (6-phosphofructo-2-kinase/fructose-2,6-biphosphatase 3)
- PGAM4 (phosphoglycerate mutase family member 4)
- PGK1 (phosphoglycerate kinase 1)
- PKLR (pyruvate kinase L/R)
- G6PC1 (glucose-6-phosphatase catalytic subunit 1)
- PMM2 (phosphomannomutase 2)

GO term: hexose metabolic process
The chemical reactions and pathways involving a hexose, any monosaccharide with a chain of six carbon atoms in the molecule.
Identifier: GO:0019318
Synonyms: hexose metabolism
Parent terms: is a monosaccharide metabolic process
Child terms with annotated genes: fructose metabolic process (11); fucose metabolic process (14); glucose metabolic process (86); galactose metabolic process (12); mannose metabolic process (9); hexose biosynthetic process (44); hexose catabolic process (50)
